Relations of Homo sapiens CLEC4M in curated interaction databases, through Pathway Commons

CLEC4M interacts with ACE2 (IntAct) [PMID 34341769]; AP2M1 (BioGRID) [PMID 12621057]; CALCOCO2 (HPRD) [PMID 16189514]; CD209 (IntAct/BioGRID/HPRD) [PMID 11384997, 26186194, 28514442, 33961781]; CEACAM1 (IntAct) [PMID 16246332]; CNTNAP1 (BioGRID) [PMID 33961781]; FXR2 (HPRD) [PMID 16189514]; GFAP (IntAct/BioGRID) [PMID 28514442]; GRN (IntAct/BioGRID) [PMID 26186194, 28514442, 33961781]; ICAM3 (HPRD) [PMID 11257134]; IFT20 (IntAct/BioGRID) [PMID 32296183]; ITGAM (IntAct/HPRD) [PMID 16246332]; MME (IntAct/BioGRID) [PMID 17342744]; NAPEPLD (BioGRID) [PMID 33961781]; NFS1 (BioGRID) [PMID 33961781]; PLPP6 (IntAct/BioGRID) [PMID 32296183]; PLXNA1 (BioGRID) [PMID 33961781]; PRPF40A (HPRD) [PMID 15231748]; RAP1GDS1 (HPRD) [PMID 16189514]; RNF40 (HPRD) [PMID 16189514]; SNIP1 (HPRD) [PMID 15231748]; TBC1D15 (BioGRID) [PMID 33961781]; TLR2 (BioGRID) [PMID 21899704]; UBE2I (HPRD) [PMID 16189514].